Organism: Homo sapiens
Source: DisGeNET, curated associations
Class: Disease or Syndrome

Associated genes (4):
- WNT5A (Wnt family member 5A): score 0.33; CTD; 0 papers
- DVL3 (dishevelled segment polarity protein 3): score 0.32; CTD; 0 papers
- DVL1 (dishevelled segment polarity protein 1): score 0.31; CTD; 0 papers
- ROR2 (ROR family WNT receptor 2): score 0.30; GENOMICS_ENGLAND; 0 papers

Disease: Robinow Syndrome, Autosomal Dominant
UMLS: C4551476
